Phenotype: decreased cochlear hair cell number
Species: Mus musculus
Database: Mouse Genome Informatics, Mammalian Phenotype annotations of single-gene genotypes
Description: decreased number of the sensory epithelial cells of the cochlea, which are normally in synaptic contact with the auditory nerve
Identifier: MP:0004408
Synonyms: decreased cochlea auditory hair cell number; reduced cochlear hair cell number
Parent terms: is a decreased sensory neuron number; is a abnormal cochlear hair cell number
Child terms with annotated genes: decreased cochlear inner hair cell number (17); decreased cochlear outer hair cell number (38); absent cochlear hair cells (12)

Genes whose perturbation gives this phenotype (10):
- Atp2b2 (ATPase, Ca++ transporting, plasma membrane 2): Atp2b2<tm1Ges>/Atp2b2<tm1Ges> PMID:9668038
- Cdc14a (CDC14 cell division cycle 14A): Cdc14a<em1Jgao>/Cdc14a<em1Jgao> PMID:32679235
- Cdh23 (cadherin related 23 (otocadherin)): Cdh23<v-bus>/Cdh23<v-bus> PMID:9133426; Cdh23<tm1.1Kjn>/Cdh23<tm1.1Kjn> PMID:28287619
- Fgf20 (fibroblast growth factor 20): Fgf20<tm1.1Dor>/Fgf20<tm1.1Dor> PMID:22235191
- Igf1r (insulin-like growth factor I receptor): Igf1r<tm2.1Arge>/Igf1r<tm2.1Arge> PMID:22159122
- Mir96 (microRNA 96): Mir96<Dmdo>/Mir96<Dmdo> PMID:19363478
- Myo3a (myosin IIIA): Myo3a<tm1.1Mckg>/Myo3a<tm1.1Mckg> PMID:21165622
- Naglu (alpha-N-acetylglucosaminidase (Sanfilippo disease IIIB)): Naglu<tm1Efn>/Naglu<tm1Efn> PMID:17712420
- Slc26a4 (solute carrier family 26, member 4): Slc26a4<pdsm>/Slc26a4<pdsm>
- Whrn (whirlin): Whrn<tm1Tili>/Whrn<tm1Tili> PMID:20502675

Further genes annotated to more specific terms (46):
Myo15a, Slc12a2, Srrm4, Sox2, Atp6v1b1, Gas2, Gfi1, Tmem43, Jag1, mix, Slc44a2, Pou4f3, Kcne1, m12Anu, Cm, Map3k1, Myo7a, Slc7a14, Acan, Six1, Cys1, Mif, Hr, Kcnq1, Ush2a,
Alg10, Klc2, Cdkn2d, Thrb, Nptn, Hgf, Slc12a7, Tshr, Ap1g1, Col11a1, Cachd1, Tmprss3, Lama2, Atoh1, Gsdme, Ush1g, Fgfr1, Cldn9, Slc17a8, Clrn1, Slc26a5
